# Decreased male libido

Organism: Homo sapiens
Source: Human Phenotype Ontology gene annotations

Reduced desire for sexual activity on the part of a male.

Genes with this phenotype in their diseases (3):
- CDKN1B (cyclin dependent kinase inhibitor 1B): Multiple endocrine neoplasia type 1 (ORPHA:652, frequent)
- CDKN2B (cyclin dependent kinase inhibitor 2B): Multiple endocrine neoplasia type 1 (ORPHA:652, frequent)
- MEN1 (menin 1): Multiple endocrine neoplasia type 1 (ORPHA:652, frequent)

Identifier: HP:0040306
Parent terms: is a Male sexual dysfunction; is a Decreased libido
